Relations of Homo sapiens SLC39A9 in curated interaction databases, through Pathway Commons

SLC39A9 interacts with A4GALT (BioGRID) [PMID 33961781]; ABCB8 (IntAct/BioGRID) [PMID 28514442, 33961781]; ANKRD46 (IntAct/BioGRID) [PMID 32296183]; APH1A (IntAct/BioGRID) [PMID 32296183]; APOOL (IntAct/BioGRID) [PMID 28514442]; AQP6 (IntAct/BioGRID) [PMID 32296183]; B4GALT5 (IntAct/BioGRID) [PMID 28514442, 33961781]; BDH1 (IntAct/BioGRID) [PMID 28514442, 33961781]; BNIP2 (IntAct/BioGRID) [PMID 32296183]; CANT1 (IntAct/BioGRID) [PMID 28514442, 33961781]; CBARP (IntAct/BioGRID) [PMID 32296183]; CD44 (IntAct/BioGRID) [PMID 28514442, 33961781]; CD79A (IntAct/BioGRID) [PMID 32296183]; CDC23 (IntAct/BioGRID) [PMID 28514442, 33961781]; CERS3 (IntAct/BioGRID) [PMID 32296183]; CPLX4 (IntAct/BioGRID) [PMID 32296183]; CPT1A (BioGRID) [PMID 33961781]; CRB3 (IntAct/BioGRID) [PMID 32296183]; CREB3L1 (IntAct/BioGRID) [PMID 32296183]; CREB3L3 (IntAct/BioGRID) [PMID 32296183]; CYB5B (IntAct/BioGRID) [PMID 32296183]; DDX19B (BioGRID) [PMID 33961781]; DNAJC13 (IntAct/BioGRID) [PMID 28514442, 33961781]; DNM1 (IntAct/BioGRID) [PMID 28514442, 33961781]; DYNC1I2 (BioGRID) [PMID 28718761].
SLC39A9 interacts with ECPAS (IntAct/BioGRID) [PMID 28514442, 33961781]; ELOVL5 (IntAct/BioGRID) [PMID 32296183]; EVI2B (IntAct/BioGRID) [PMID 32296183]; FCER1G (BioGRID) [PMID 32296183]; FFAR2 (IntAct/BioGRID) [PMID 32296183]; FKRP (IntAct/BioGRID) [PMID 28514442, 33961781]; GJA8 (IntAct/BioGRID) [PMID 32296183]; GOLM1 (IntAct/BioGRID) [PMID 28514442, 33961781]; GPR101 (IntAct/BioGRID) [PMID 32296183]; HELLS (IntAct/BioGRID) [PMID 28514442, 33961781]; HERPUD2 (IntAct/BioGRID) [PMID 32296183]; HIP1R (IntAct/BioGRID) [PMID 28514442, 33961781]; HNF4A (BIND) [PMID 14988562]; HPCAL1 (IntAct/BioGRID) [PMID 28514442, 33961781]; HTR2C (IntAct/BioGRID) [PMID 32296183]; IDH2 (IntAct/BioGRID) [PMID 28514442, 33961781]; LNPEP (IntAct/BioGRID) [PMID 32296183]; MANBAL (IntAct/BioGRID) [PMID 32296183]; METTL16 (IntAct/BioGRID) [PMID 28514442, 33961781]; MFSD14B (IntAct/BioGRID) [PMID 32296183]; MFSD5 (IntAct/BioGRID) [PMID 32296183]; MGST3 (IntAct/BioGRID) [PMID 32296183]; MOV10 (BioGRID) [PMID 22658674]; MPC2 (IntAct/BioGRID) [PMID 28514442, 33961781]; MSH3 (IntAct/BioGRID) [PMID 28514442, 33961781].
SLC39A9 interacts with MTFP1 (IntAct/BioGRID) [PMID 28514442, 33961781]; MTX1 (IntAct/BioGRID) [PMID 28514442, 33961781]; MTX3 (IntAct/BioGRID) [PMID 28514442, 33961781]; NEK7 (IntAct/BioGRID) [PMID 28514442]; NEU1 (IntAct/BioGRID) [PMID 32296183]; NR2F2 (IntAct/BioGRID) [PMID 28514442, 33961781]; NXF1 (BioGRID) [PMID 22658674]; OSTC (IntAct/BioGRID) [PMID 28514442]; PDXDC1 (IntAct/BioGRID) [PMID 28514442, 33961781]; PTPRK (BioGRID) [PMID 33961781]; PXMP2 (IntAct/BioGRID) [PMID 28514442, 33961781]; RAB39B (BioGRID) [PMID 33961781]; RIF1 (IntAct/BioGRID) [PMID 28514442, 33961781]; RMND1 (IntAct/BioGRID) [PMID 28514442, 33961781]; RTP2 (IntAct/BioGRID) [PMID 32296183]; SERINC2 (BioGRID) [PMID 32296183]; SFXN5 (IntAct/BioGRID) [PMID 28514442, 33961781]; SLC10A6 (IntAct/BioGRID) [PMID 32296183]; SLC16A2 (BioGRID) [PMID 32296183]; SLC25A17 (IntAct/BioGRID) [PMID 28514442, 33961781]; SLC25A24 (IntAct/BioGRID) [PMID 28514442, 33961781]; SLC39A2 (IntAct/BioGRID) [PMID 32296183]; SLC66A1 (IntAct/BioGRID) [PMID 32296183]; SLC7A1 (IntAct/BioGRID) [PMID 32296183]; SRPRA (IntAct/BioGRID) [PMID 28514442, 33961781].
SLC39A9 interacts with SSMEM1 (IntAct/BioGRID) [PMID 32296183]; STIM1 (IntAct/BioGRID) [PMID 28514442, 33961781]; SYNGR3 (IntAct/BioGRID) [PMID 28514442, 33961781]; TBRG4 (IntAct/BioGRID) [PMID 28514442]; TM4SF18 (IntAct/BioGRID) [PMID 32296183]; TMEM140 (IntAct/BioGRID) [PMID 32296183]; TMEM237 (IntAct/BioGRID) [PMID 32296183]; TMEM86B (IntAct/BioGRID) [PMID 32296183]; TPST2 (IntAct/BioGRID) [PMID 28514442, 33961781]; TRHR (IntAct/BioGRID) [PMID 32296183]; TTI2 (IntAct/BioGRID) [PMID 28514442, 33961781]; TTK (IntAct/BioGRID) [PMID 28514442, 33961781]; VAPB (IntAct/BioGRID) [PMID 28514442, 33961781]; VMP1 (IntAct/BioGRID) [PMID 32296183]; VPS50 (IntAct/BioGRID) [PMID 28514442, 33961781]; XPO7 (IntAct/BioGRID) [PMID 28514442, 33961781].